GO term: carbonyl reductase (NADPH) activity
Species: Caenorhabditis elegans
Database: Gene Ontology annotations
Description: Catalysis of the reaction: a secondary alcohol + NADP+ = a ketone + H+ + NADPH.
Identifier: GO:0004090
Parent terms: is a alcohol dehydrogenase (NADP+) activity
Aspect: molecular function
Evidence codes: IBA biological aspect of ancestor; IDA direct assay; IEA electronic annotation

Genes annotated directly (3):
- dhrs-4 (Dehydrogenase/reductase SDR family member 4): enables, IDA PMID:21300042; IEA; IBA
- dhs-13 (DeHydrogenases, Short chain): enables, IBA
- dhs-21 (L-xylulose reductase): enables, IDA PMID:21300042; IBA
